Organism: Homo sapiens
Source: PTMsigDB
Category: kinase substrate sites curated by PhosphoSitePlus

Substrates and sites (6):
- AKT1 (AKT serine/threonine kinase 1): S473; T308
- STAT3 (signal transducer and activator of transcription 3): Y705
- MERTK (MER proto-oncogene, tyrosine kinase): Y749; Y754; Y753
- MLKL (mixed lineage kinase domain like pseudokinase): Y376
- STAT5A (signal transducer and activator of transcription 5A): Y694
- STAT5B (signal transducer and activator of transcription 5B): Y699

Kinase: Mer/MERTK
